# telomere maintenance via telomerase

Organism: Aspergillus nidulans FGSC A4
Source: Gene Ontology annotations
Aspect: biological process
Evidence codes: IBA biological aspect of ancestor; IEA electronic annotation

The maintenance of proper telomeric length by the addition of telomeric repeats by telomerase.

Genes annotated directly (1):
- ANIA_07423 (replication factor A subunit protein RFA1): involved in, IBA; IEA

Genes annotated directly: involved in, IBA (5):
ANIA_03619, ANIA_03753, ANIA_04797, ANIA_08724, ANIA_10712

Identifier: GO:0007004
Synonyms: telomerase-dependent telomere maintenance
Parent terms: is a RNA-templated DNA biosynthetic process; is a telomere maintenance via telomere lengthening
